Organism: Homo sapiens
Source: Harmonizome dataset DISEASES Text-mining Gene-Disease Association Evidence Scores
Set type: disease
Association: gene-disease associations from automated text-mining of biomedical literature
Measurement: association by text-mining

Genes (22):
- COPS2 (COP9 signalosome subunit 2)
- PNMA2 (PNMA family member 2)
- MAP4K5 (mitogen-activated protein kinase kinase kinase kinase 5)
- LSR (lipolysis stimulated lipoprotein receptor)
- MYBPC1 (myosin binding protein C1)
- DEDD (death effector domain containing)
- CAMP (cathelicidin antimicrobial peptide)
- CBS (cystathionine beta-synthase)
- PRNP (prion protein (Kanno blood group))
- TES (testin LIM domain protein)
- CCL20 (C-C motif chemokine ligand 20)
- MBP (myelin basic protein)
- MAPT (microtubule associated protein tau)
- GRN (granulin precursor)
- CD6 (CD6 molecule)
- MAPK14 (mitogen-activated protein kinase 14)
- TBX1 (T-box transcription factor 1)
- APOH (apolipoprotein H)
- ADAMTS13 (ADAM metallopeptidase with thrombospondin type 1 motif 13)
- LSS (lanosterol synthase)
- F5 (coagulation factor V)
- ACHE (acetylcholinesterase (Yt blood group))

Gene set: dysgraphia
A writing disorder that involves a deficiency in the ability to write where the writing is distorted or incorrect, spelling difficulty, poor handwriting or trouble putting thoughts on paper. (Human Disease Ontology, DOID_4540)
